Gene list: Disseminated Neuroblastoma
Species: Homo sapiens
Database: Harmonizome dataset DisGeNET Gene-Disease Associations
Link: https://www.disgenet.org/browser/0/1/0/C0278694
Set type: disease
Association: gene-disease associations curated from genetic association studies
Measurement: genetic association by data aggregation from genome-wide association and other genetic association studies

Genes (55):
NME1, ELAVL4, CASP8, CD163, FOXP3, IL2, PYCARD, CCND1, TAC1, MTHFD2, HK2, MICOS10-NBL1, PPP1R1A, SST, MCL1, IL22, NF1, LPAR1, GZMB, ARG1, EFS, DCC, CD34, NPTX2, BCL2,
AKR1B1, DCX, PPT1, PROX1, IL6, MDM2, ATRX, ST8SIA2, PTPN11, CAPZA1, CD44, IL10, STC2, GPC2, PAICS, VEGFD, ATN1, NBL1, TH, MYCN, DHDDS, DDC, L1CAM, VEGFA, IL21,
KMT2A, NPY, TINAGL1, PHB1, CHPT1
